Biotinidase Deficiency
Mus musculus, SMPDB, Enrichment Map gene sets

Identifier: SMP0000174
Note: members projected from human orthologs

Genes (4):
- Hlcs (holocarboxylase synthetase (biotin- [propriony-Coenzyme A-carboxylase (ATP-hydrolysing)] ligase))
- Btd (biotinidase)
- Spcs1 (signal peptidase complex subunit 1 homolog (S. cerevisiae))
- Acacb (acetyl-Coenzyme A carboxylase beta)
